regulation of arginine biosynthetic process
Macaca mulatta, Gene Ontology annotations

Any process that modulates the frequency, rate or extent of arginine biosynthetic process.

Identifier: GO:1900079
Synonyms: regulation of arginine anabolism; regulation of arginine biosynthesis; regulation of arginine formation; regulation of arginine synthesis
Parent terms: is a regulation of small molecule metabolic process; is a regulation of amino acid biosynthetic process
Regulates: regulates L-arginine biosynthetic process
Aspect: biological process
Evidence codes: IEA electronic annotation

Genes annotated directly (1):
- CLN3 (CLN3 lysosomal/endosomal transmembrane protein, battenin): involved in, IEA
